microRNA set: positive regulation of pancreatic stellate cell proliferation (GO:2000231)
Species: Mus musculus
Database: miEAA, GO Annotations indirect mature

microRNAs (3):
- mmu-let-7e-5p
- mmu-miR-125a-5p
- mmu-let-7a-5p
